GO term: toxin metabolic process
Species: Macaca mulatta
Database: Gene Ontology annotations
Description: The chemical reactions and pathways involving a toxin, a poisonous compound (typically a protein) that is produced by cells or organisms and that can cause disease when introduced into the body or tissues of an organism.
Identifier: GO:0009404
Synonyms: toxin metabolism
Parent terms: is a secondary metabolic process
Child terms with annotated genes: toxin biosynthetic process (1); toxin catabolic process (2); mycotoxin metabolic process (4)
Aspect: biological process
Evidence codes: IBA biological aspect of ancestor; IEA electronic annotation

Genes annotated directly (1):
- AS3MT (arsenite methyltransferase): involved in, IBA; IEA

Genes annotated directly: involved in, IBA (4):
- CYP1D1 (cytochrome P450 family 1 subfamily D member 1)
- CYP1A1 (cytochrome P450 family 1 subfamily A member 1)
- CYP1B1 (cytochrome P450 family 1 subfamily B member 1)
- CYP1A2 (cytochrome P450 family 1 subfamily A member 2)

Genes annotated directly: involved in, IEA (4):
ARL1, FMO1, FMO2, HEMK2

Further genes annotated to more specific terms (4):
AKR7A2, LOC715623, CYP3A43, CYP2W1
